Phenotype: abnormal gastric surface mucous cell morphology
Species: Mus musculus
Database: Mouse Genome Informatics, Mammalian Phenotype annotations of single-gene genotypes
Description: any structural anomaly of the mucus secreting epithelial cells that line the luminal surface of the stomach and the gastric pits which secrete mucus and HCO3- to protect the gastric surface from the acidic environment of the stomach
Identifier: MP:0004137
Parent terms: is a abnormal stomach mucosa morphology
Child terms with annotated genes: abnormal mucous neck cell morphology (4)

Genes whose perturbation gives this phenotype (4):
- Nkx6-3 (NK6 homeobox 3): Nkx6-3<tm1Shiv>/Nkx6-3<tm1Shiv> PMID:18347062
- Slc26a9 (solute carrier family 26, member 9): Slc26a9<tm1Sole>/Slc26a9<tm1Sole> PMID:19004773
- Sytl2 (synaptotagmin-like 2): Sytl2<tm1Mitf>/Sytl2<tm1Mitf> PMID:16716193
- Wipf1 (WAS/WASL interacting protein family, member 1): Wipf1<tm1Geha>/Wipf1<tm1Geha> PMID:17086554

Further genes annotated to more specific terms (4):
Gast, Hrh2, Kcnq1, Slc9a4
